# Gall bladder cancer

Organism: Homo sapiens
Source: Enrichr library Rare Diseases GeneRIF ARCHS4 Predictions
Set type: genes associated with a disease
Resource: https://www.ncbi.nlm.nih.gov/gene/about-generif

Genes (200):
APH1A, GAA, PIEZO1, HNRNPUL2-BSCL2, NOMO1, CHPF2, CORO1B, GALNT2, SZRD1, TM9SF3, UPF1, IRAK1, MVP, GCN1, HNRNPL, SART1, ACIN1, MOGS, CDC42BPB, STEAP3, SHC1, NHSL3, MMP14, NELFB, GRN,
CLPTM1, ADAM15, MLEC, CALR, TFE3, NUCB1, ATXN7L3, SERINC2, RHOC, ACTN4, TMED9, U2AF2, VAV2, SURF4, NACC1, UBA1, FAM120A, AKT1S1, LRP10, ISY1-RAB43, ABCD1, GPR107, WDR1, ARHGEF11, MAPKAP1,
SEC16A, SRXN1, PLCB3, IER3, FLNA, INTS1, ZC3H12A, PI4K2B, SMG5, PTPN1, GIPC1, AP3D1, RRBP1, PXN, EHD1, PTPA, ZDHHC5, PDIA3, RPS6KA4, TMEM63B, CTNND1, HNRNPUL1, TNIP1, NECTIN2, DLST,
PRKCSH, SCAF1, PHRF1, PTBP1, PCNX3, PLXNB2, MYH9, ABL1, P4HB, CNOT12, LASP1, ATP13A3, CTSZ, TPD52L2, ERF, BAG6, EIF3B, FBXL19, TMBIM1, APLP2, PSMD3, NOP9, MGAT1, CAPN1, GNA11,
MYOF, NDST1, CERS2, PNPLA6, HDGF, LRRC59, SLC16A3, KHSRP, KLF16, PKM, ST14, PACSIN2, CD151, SEPTIN9, GAK, CENPB, SLC4A2, TRIM25, TRIM28, GNB2, ADAM9, CYFIP1, SPHK1, RAD23B, ANKRD52,
MGAT4B, ELF4, GATAD2A, CAPNS1, DNM2, RNPEP, UBE2Z, SNX33, RAB5C, CARM1, SEC61A1, LMNB2, VCP, PRRC2A, RAB1B, CCAR2, VPS37C, TMEM127, INF2, SLC39A7, STRN4, TPM4, B4GALT5, CAPN2, SUPT6H,
HIRA, SMARCD2, LAMP1, EIF4G1, SBNO2, PRPF19, TJP2, SLC9A1, SRC, RAB35, CCDC71, ANPEP, NIBAN2, SENP3, CHMP4B, GANAB, MAPKAPK2, PPIF, LMNA, SDF4, CANT1, TICAM1, BCL9L, ERGIC1, FLNB,
IL13RA1, ABCC1, OGFR, ICMT, GRINA, BLTP2, YKT6, SLC27A4, ACTN1, KIAA2013, NFE2L1, FLII, KDM5C, RPN1, SPSB1, BCL3, MYO1C, TAOK2, INPPL1, TRIP10, HDLBP, AKT1, IGF2R, TRAF7, CTNNA1
